# down

Organism: Homo sapiens
Source: Harmonizome dataset GeneRIF Biological Term Annotations
Set type: biological term
Association: gene-biological term associations from literature-supported statements describing functions of genes
Measurement: association by literature curation

Genes (598):
ABCB1 ABCC1 ABCC3 ABCG1 ABCG2 ABL1 ABO ACADVL ACKR4 ADAM12 ADAM8 ADAMTS1 ADCY6 ADHFE1 ADM ADRB1 AGER AHR AIRE AKT1 AKT2 ALDH18A1 ALDH1A1 ALDH3A1 ALOX12
ALOX15 ALYREF AMH ANKS1B ANXA1 APH1A APH1B APLP1 APOB APOBEC3G APOE APP AQP4 AR ARAP1 ARHGAP44 ARPP19 ARSA ATM ATR ATXN3 AURKB AXIN1 BACE1 BACE2
BACH1 BAG3 BAGE2 BAMBI BAX BCL2 BCR BDKRB2 BDNF BHMT BIRC5 BMI1 BRCA1 BRWD1 BTG1 C1QBP CAMP CASP3 CAV1 CAVIN1 CAVIN2 CAVIN3 CBFB CBL CBS
CCN3 CCNA2 CCNB1 CCND1 CCNE1 CCNT1 CD24 CD274 CD28 CD4 CDC20 CDC7 CDH1 CDK1 CDK9 CDKN1A CDKN1B CDKN2A CDR1 CEBPB CFAP410 CGB3 CHAF1B CHEK1 CHEK2
CHI3L1 CHRNA3 CHRNA4 CHRNA7 CHRNB2 CIAPIN1 CLCN2 CLDN2 CLDN6 CLK3 CLU CMTM5 CNR1 COL6A2 COPS2 COPS4 COQ7 CREB1 CRH CRK CRLF2 CRYAB CSNK2A1 CTCF CTNNB1
CTSB CUX1 CXCL10 CXCL8 CXCR2 CYLD CYP17A1 CYP19A1 CYP1A1 CYP27B1 CYP3A4 DAB2 DBN1 DCBLD2 DCK DCN DDIT3 DDX23 DEGS1 DHFR DKC1 DLC1 DMAP1 DNM1L DNMT1
DNMT3B DOP1B DPP6 DPYSL2 DPYSL3 DPYSL4 DRAM1 DRD2 DSCAM DUSP1 DYRK1A E2F1 ECRG4 EDNRB EEF1A1 EGFR EIF4E ELANE ELAVL1 ELP3 ENPP2 ENSA EP300 EPHB2 EPS8
ERAS ERBB2 ERBB4 ERCC2 ERF ERG ESR1 ESR2 ESRRA ETS2 F2 F8 FABP3 FABP7 FADS2 FAM107A FBLN1 FCER1G FCGR2A FGFR3 FHIT FLNA FLT1 FLT3 FLT3LG
FMR1 FN1 FOS FOSB FOXF2 FOXM1 FOXP3 FSTL3 FUT7 GABBR1 GABRA2 GADD45A GART GATA1 GATA2 GATD3 GBP1 GC GDI2 GFAP GFI1 GH1 GH2 GHR GJA1
GLRA1 GPSM1 GRIK1 GRIK2 GRK5 GSK3B GSN GSTP1 GSTT1 HAMP HAS2 HBB HCFC1 HDAC1 HDAC2 HDAC7 HECA HEXIM1 HIF1A HINT1 HLA-A HLCS HMBS HMGB1 HMGB2
HMMR HMOX1 HNRNPA2B1 HNRNPH1 HOMER1 HOXA10 HOXA7 HOXA9 HRH1 HSD17B10 HSPA5 HSPB1 HSPB2 HTRA1 ID4 IFITM1 IFNG IFNGR1 IGF1R IGF2 IGF2BP3 IKZF1 IL10 IL13 IL1A
IL1B IL2 IL4 IL6 ILK IMMT ING1 INHA INPPL1 ITGA6 ITGAM ITGB2 ITGB4 ITIH5 ITK ITPR2 ITSN1 JAK1 JAK2 JAK3 JUN JUNB JUND KAT2B KCNH1
KCNH2 KCNJ6 KDM1A KIF21A KIT KLF4 KLF8 KPNA6 KRT20 KRT8 LAMA5 LCN2 LEP LEPR LGALS1 LGALS7 LIFR LIMK1 LIMK2 LPP LSINCT5 MAD2L1 MAD2L2 MAOA MAP3K14
MAP3K3 MAPK1 MAPK14 MAPK3 MAPT MATR3 MCL1 MECOM MEIS1 MEN1 MET MFNG MICA MIR124-1 MIR124-3 MIR1246 MIR125A MIR146A MIR155 MIR17 MIR182 MIR200C MIR205 MIR20A MIR21
MIR26A1 MIR29A MIR335 MIR342 MIR345 MIR34A MIR383 MIR93 MIR99A MITF MKI67 MMP1 MMP10 MMP12 MMP2 MMP3 MMP9 MST1R MSTN MTHFD1 MTHFD1L MTHFR MTOR MTR MTRR
MTSS1 MUC4 MX1 MYC MYCN NACA NCAM1 NCOR1 NCOR2 NDRG1 NDUFS3 NEFL NFE2L2 NFKB1 NFKB2 NHERF1 NHERF2 NME1 NME2 NOS2 NOS3 NOTCH1 NPEPPS NPHS1 NR3C2
NRBP2 NRDC NRP1 NUCLEOLIN OPRD1 PABPN1 PAG1 PAK1 PALD1 PALLD PAPPA PARD6A PARP1 PCDH10 PCGF2 PDCD4 PDGFRB PDXK PEBP1 PFN1 PGF PGR PHLPP1 PHYHIP PICALM
PIGP PIK3CA PIK3IP1 PIN1 PIP4K2A PIP4K2B PKD1 PKD2 PKNOX1 PLAU PLAUR PLK1 PLK3 PML PPARG PPBP PPBPP1 PPP2CA PPP4C PRDX1 PRDX2 PRDX3 PRDX6 PRKCA PRKD1
PRNP PRR5 PSD3 PSEN1 PSEN2 PSMA5 PSME1 PSME2 PTCH1 PTEN PTGER2 PTGES3 PTGS1 PTGS2 PTK2 PTPN13 PTTG1 RAB4A RACK1 RAD17 RAPH1 RBM4 RCAN1 RECK RELA
REST RET RFC1 RHOA RHOU RIF1 ROBO1 RORC RPS19 RPS6KA3 RPS6KB1 RUNX1 RUNX3 S100A4 S100A9 S100B SEC31A SELPLG SEMA6B SEPTIN7 SERPINA1 SFRP1 SGTA SH3KBP1 SHMT1
SIAH1 SIM2 SIRT1 SKP2 SLC17A5 SLC18A3 SLC19A1 SLC2A1 SLC39A1 SLC39A2 SLC39A3 SLC39A4 SLC45A3 SMAD4 SMG6 SNAI1 SNAI2 SNAP25 SNCA SOCS1 SOCS3 SOD1 SOD2 SORL1 SPAG9
SPHK1 SPHKAP SPRED2 SPRY2 SPRY4 SRC SREBF2 SRPK2 ST8SIA1 STAT3 STAT5B STMN1 SYNJ1 TACC1 TARDBP TBP TBPL1 TBX2 TBX5 TCN2 TCP1 TEAD4 TEP1 TERC TERT
TFAP2A TFCP2 THBS1 THPO THRA TIGAR TIMP3 TJP1 TLR4 TNF TNFRSF1A TNFSF10 TNFSF13 TNNI3 TOP1 TP53 TP63 TP73 TPTE TRA TRADD TRPV6 TSC1 TSC2 TSG101
TTC3 TUSC3 UBE2D3 UBIAD1 UCP3 UGCG USP28 USP5 VCP VEGFA VHL VWA5A WDR46 WFDC1 WNT5B WRN WWP1 XAF1 XPO1 XRCC1 YWHAG ZBTB16 ZKSCAN1
